Organism: Homo sapiens
Source: Harmonizome dataset GeneRIF Biological Term Annotations
Set type: biological term
Association: gene-biological term associations from literature-supported statements describing functions of genes
Measurement: association by literature curation

Genes (21):
- ABL1 (ABL proto-oncogene 1, non-receptor tyrosine kinase)
- AKT2 (AKT serine/threonine kinase 2)
- MAPKAP1 (MAPK associated protein 1)
- AKT3 (AKT serine/threonine kinase 3)
- PLXNB1 (plexin B1)
- AKT1 (AKT serine/threonine kinase 1)
- TNF (tumor necrosis factor)
- RICTOR (RPTOR independent companion of MTOR complex 2)
- PRKDC (protein kinase, DNA-activated, catalytic subunit)
- TRIM28 (tripartite motif containing 28)
- IGF1 (insulin like growth factor 1)
- KLRG1 (killer cell lectin like receptor G1)
- ST13 (ST13 Hsp70 interacting protein)
- PHLPP1 (PH domain and leucine rich repeat protein phosphatase 1)
- PRKCH (protein kinase C eta)
- KLK1 (kallikrein 1)
- PPARG (peroxisome proliferator activated receptor gamma)
- BCR (BCR activator of RhoGEF and GTPase)
- ITGB1 (integrin subunit beta 1)
- MTOR (mechanistic target of rapamycin kinase)
- PHLPP2 (PH domain and leucine rich repeat protein phosphatase 2)

Gene list: ser473
